Compound: DACTINOMYCIN
Species: Homo sapiens
Database: DGIdb

Targets (35):
- AFP (alpha fetoprotein): NCI
- ALOX15 (arachidonate 15-lipoxygenase): DTC
- APEX1 (apurinic/apyrimidinic endodeoxyribonuclease 1): DTC
- AR (androgen receptor): DTC
- BDNF (brain derived neurotrophic factor): NCI
- BGLAP (bone gamma-carboxyglutamate protein): NCI
- BIRC5 (baculoviral IAP repeat containing 5): NCI
- CD5 (CD5 molecule): NCI
- CEL (carboxyl ester lipase): NCI
- COIL (coilin): NCI
- CSF1 (colony stimulating factor 1): NCI
- CYP1A2 (cytochrome P450 family 1 subfamily A member 2): DTC
- CYP2D6 (cytochrome P450 family 2 subfamily D member 6 (gene/pseudogene)): DTC
- CYP3A4 (cytochrome P450 family 3 subfamily A member 4): DTC
- DDIT3 (DNA damage inducible transcript 3): NCI
- EHMT2 (euchromatic histone lysine methyltransferase 2): DTC
- ESR1 (estrogen receptor 1): DTC
- GRB2 (growth factor receptor bound protein 2): NCI
- HTT (huntingtin): DTC
- MTHFR (methylenetetrahydrofolate reductase): PharmGKB
- MTR (5-methyltetrahydrofolate-homocysteine methyltransferase): PharmGKB
- NR3C1 (nuclear receptor subfamily 3 group C member 1): DTC
- NRG1 (neuregulin 1): NCI
- NTF3 (neurotrophin 3): NCI
- PIK3CB (phosphatidylinositol-4,5-bisphosphate 3-kinase catalytic subunit beta): NCI
- PPARD (peroxisome proliferator activated receptor delta): DTC
- RECQL (RecQ like helicase): DTC
- RORC (RAR related orphan receptor C): DTC
- RXRA (retinoid X receptor alpha): DTC
- TFPI (tissue factor pathway inhibitor): NCI
- THRB (thyroid hormone receptor beta): DTC
- TNFRSF1B (TNF receptor superfamily member 1B): NCI
- TNFRSF8 (TNF receptor superfamily member 8): NCI
- TOP2A (DNA topoisomerase II alpha): NCI
- VDR (vitamin D receptor): DTC
